# PAX6 (paired box 6)

Organism: Homo sapiens
Source: ChEA3 tissue library, innate immunity
Content: genes co-expressed with the factor in samples of this tissue

Co-expressed genes (300):
ANKRD18CP, RP11-766F14.2, PGAM1P7, RSL24D1P11, TCP11, SLC9B1P4, SMCO1, TMPRSS11GP, MTATP6P27, CTD-2026G22.1, RP11-440D17.6, RBMY2BP, RTP1, RP11-404K5.2, OR2K2, SPATA31D1, AC105342.1, SIGLECL1, RP1-151B14.9, RP11-1079K10.1, AC016561.1, LDHAL6EP, RP11-536C10.20, RP6-22P16.1, SPATA31D4,
RP11-216M21.4, ELOBP4, RBMY2AP, RBMY2CP, RBMY2DP, DPRX, KRTAP9-1, GRXCR1, AC006366.3, MAS1LP1, MTCO1P17, RP11-54I5.1, SAR1AP3, CTB-25J19.1, CH507-210P18.3, OR7E111P, ISCA1P2, GRAMD4P7, FOXD4L4, CH17-13I23.1, DEFB122, COPS5P1, FREM3, RPL7P56, RPL12P42,
FRG2KP, KRT35, CFL1P6, CILP, SRP72P2, DSG4, AP004289.1, CTC-448F2.6, RPS3AP34, RP11-390P2.2, TLL1, RP11-266L9.6, GOLGA8VP, NHP2P1, CHCHD2P9, CNTNAP3P5, HSPB9, TPTE, SCML2P2, ALG1L6P, RPSAP14, RP11-403I13.4, PGAM2, NBPF7P, LETM1P2,
R3HDML, ATP12A, DCDC2B, ZNF214, RP11-23J9.6, KRTAP5-11, PABPC4L, SLC5A11, DNAJA1P5, RP11-350E12.5, RP11-294C11.2, RP11-697E2.7, ANGPTL3, TCF3P1, RNF17, TLK2P1, SDCBPP1, CDC7, NOC2LP2, SHBG, DNAJC19P5, FAM110C, ZNF572, GTPBP3, RBMY2FP,
PPP1R26P1, BFSP2, NEMP2, TMPRSS15, RP11-462D18.2, BEND4, HIGD1B, WASHC2FP, RP11-1109M24.13, LRRC71, AMY2A, CALCB, HNRNPA3P11, RP1-261D10.1, RP11-467J12.2, RP11-532L16.1, NOC2LP1, HCG9P5, RP11-526D8.7, INTS7, CATSPERT, SEPTIN7P1, TMEM179, ANKRD18B, GOLGA6L7,
IL9RP3, RPS26P28, RP4-800G7.2, SPATA31D3, FAM30B, NT5M, SETP11, NDUFB5P1, RP11-694I15.7, CFAP47, PTPRQ, QRSL1, SOWAHA, XXCOS-LUCA11.5, LY6G6E, RP11-212D19.4, SLC26A7, AGAP4, L3MBTL2, RPL7P15, TYR, AC079807.3, DDHD1, OTOGL, RP11-163E9.2,
GRK7, RP11-12J10.3, BRAP, TAS2R30, MSTO2P, RP3-454G6.2, PPIL2, MCHR2, UPP2, RBAK, ARGFXP1, DOK7, ZNF500, PA2G4P4, SSX3, IMMP2L, ARHGEF35, FRG2C, PDE6C, RPUSD2, GLIPR1L1, AC093162.5, TRAF5, RP11-318C24.1, TCP11L2,
CWF19L2, ZNF345, PLA2G10, DEDD, RP11-401E5.2, KLKB1, WBP2NL, RPS4XP5, RPL21P134, DGCR5, EHD3, PABIR1, C20orf96, RP11-78H18.2, RP11-89K11.1, DNM1P46, CYLC2, CLP1, RPL13AP6, TMPRSS2, RP11-242D8.2, KRT19P2, STAP1, ZBTB20, KAT14,
DNAH6, PPOX, ZPR1P1, FUNDC2P4, GRAP, STN1, INSL4, FRG1EP, RP11-64C12.3, MKRN9P, HEPHL1, CEP44, HDHD3, RP11-495P10.10, SLC39A5, NANOGP1, ANKRD34C, RP11-383G10.3, SAPCD1, PCK1, RP11-266I3.1, MAEL, GRAMD1C, SCN5A, MYBPC2,
TADA1, TRDN, UBTFL8, PHOSPHO2, LRRD1, HTR1D, PIK3IP1, PCDHB13, RP11-142C4.5, LAMB4, RP11-362F19.2, RP11-430L17.1, VPS36, C1orf141, FLRT1, RUNDC1, AP000281.1, INPP5E, QSOX2, CTD-2501B8.1, ASB11, MAGIX, VILL, AP000687.1, TNFSF11,
NBEAP1, WWC3, AL596220.1, FAHD2CP, OMA1, GPAA1P2, HCG27, BBS10, CPSF6, CDHR2, TTC9B, PIH1D2, GNGT1, PYROXD1, TPM4P1, GLYATL1P1, FBN3, DORIP1, RP11-231P20.6, TTBK1, TCERG1L, RPIA, ALG11, CCDC158, AL022397.1,
PAX1, BTN3A1, AOC4P, RSPO3, OR13I1P, DMC1, FAM86EP, MTRNR2L2, PARP15, XX-CR54.1, SNED1, FBXO16, RBM14, FOXJ1, FAM86C2P, AGBL3, ETNK2, CCDC154, TMX2, DRC3, POLR2M, NCKIPSD, RANBP17, FUT3, PVRIG
